Organism: Xenopus laevis
Source: Alliance of Genome Resources disease annotations
Evidence codes: IEA electronic annotation

Associated genes (6):
- alb.L (albumin L homeolog): implicated via orthology, IEA based on ALB (Hsa)
- alb.S (albumin S homeolog): implicated via orthology, IEA based on ALB (Hsa)
- b2m.L (beta-2-microglobulin L homeolog): implicated via orthology, IEA based on B2M (Hsa)
- b2m.S (beta-2-microglobulin S homeolog): implicated via orthology, IEA based on B2M (Hsa)
- gh1.L (growth hormone 1 L homeolog): implicated via orthology, IEA based on GH1 (Hsa)
- gh1.S (growth hormone 1 S homeolog): implicated via orthology, IEA based on GH1 (Hsa)

Further genes annotated to more specific terms (230):
vegfa.S, apob.L, ctla4.L, fto.L, cbl.S, nfkb2.S, irf4.S, eng.S, ccnd1.L, ercc1.L, ccn1.L, gpx3.S, xrcc3.L, lrrc8a.L, prkcd.S, robo1.L, irf8.L, hba2.S, rbp1.L, xrcc4.L, tcf3.L, ikzf1.S, cxcr4.S, ada.L, cyp1a1.S,
gpx1.S, met.L, rbp1.S, ccn1.S, mthfr.L, cd40.L, faslg.S, ikbkg.L, dsg2.S, znf341.L, robo1.S, cfb.S, blnk.S, cd40lg.S, crp.2.L, cd40lg.L, nras.L, tcf3.S, ada.S, tnfrsf11a.L, fgg.L, irf8.S, gch1.L, apoe.S, cd19.L,
tert.L, krasl.L, bcl11a.L, tp53.S, notch2.L, cd79a.L, pros1.S, cfb.L, dclre1c.S, sparc.S, faslg.L, mvk.L, cttn.S, il1b.S, eng.L, igf2r.L, cttn.L, cd36.S, tgfb1.S, crp.L, spi1.S, bcl2l10.L, c3.L, ifng.L, tyms.L,
pros1.L, pecam1.L, tcn2.S, nono.L, ms4a1.L, slc39a7.S, il10.L, tgfb1.L, serpinc1.S, il6r.S, irf4.L, xdh.S, hyou1.S, apoe.L, sparc.L, krasl.S, nos3.L, cbx7.L, gpx3.L, gch1.S, gstt1.L, irf2bp2.S, il1b.L, pik3r1.L, hbe1.L,
sod2.S, mbl2.L, il6.S, ada.2.S, met.S, ephx1.L, nfkb1.S, cyp1a1.L, apob.S, hbg2.L, cd81.S, sel1l.S, alad.S, mtr.L, vegfa.L, hmox1.L, slc4a1.S, nfkb2.L, alad.L, tcn2.L, cd81.L, ccnd2.S, pik3r1.S, hk1.L, bcl11a.S,
lrrc8a.S, lig4.L, hmox1.S, f2.L, il4r.L, cd79a.S, cbl.L, myc.L, ranbp2.L, cbx7.S, crp.4.L, fgg.S, il6st.S, nefh.S, f3.S, lrba.L, f2.S, il21r.S, ctla4.S, xpo5.S, il10.S, blnk.L, f3.L, cxcl10.L, cd86.S,
aptx.L, nqo1.L, proc.L, mthfr.S, dock8.L, hbg2.S, sh3kbp1.S, gstm1.S, cd79b.L, xrcc5.L, sel1l.L, aicda.S, bcl2l10.S, cd36.L, nppb.S, abcg2.S, hmbs.L, crp.2.S, il6.L, myd88.L, ccnd1.S, lrba.S, ccnd2.L, nefh.L, slc4a1.L,
cd86.L, stat3.L, btk.L, ace.L, il6st.L, cd40.S, prkcd.L, il6r.L, gstp1.L, nfkb1.L, irf2bp2.L, tnf.L, ung.L, ercc2.L, tnfrsf11a.S, sod2.L, notch2.S, xdh.L, hyou1.L, stat6.S, hba2.L, ikzf1.L, nppb.L, myc.S, cyp2d6.S,
stat6.L, il21r.L, tyk2.L, cxcl10.S, spi1.L, c3.S, ranbp2.S, sec61a1.L, nfkbia.S, slc39a7.L, il4r.S, gpx1.L, nfkbia.L, pecam1.S, sec61a1.S, abcg2.L, serpinc1.L, dsg2.L, hk1.S, nox1.L, mtrr.L, aicda.L, myd88.S, ifng.S, ephx1.S,
sh3kbp1.L, proc.S, cxcr4.L, tp53.L, tnf.S

Disease: blood protein disease
Hematologic diseases caused by structural or functional defects of BLOOD PROTEINS.
Identifier: DOID:620
Synonyms: blood protein disorder; blood protein disorders
Parent terms: is a hematopoietic system disease
Child terms with annotated genes: sickle cell disease (52); dysgammaglobulinemia (25); protein S deficiency (2); agammaglobulinemia (51); antithrombin III deficiency (2); protein C deficiency (2); Hypoproteinemia (1); Paraproteinemias (122); Hypergammaglobulinemia (16)
